Phenotype: absent sixth pharyngeal arch
Species: Mus musculus
Database: Mouse Genome Informatics, Mammalian Phenotype annotations of single-gene genotypes
Description: absence of the structure of the sixth arch which contributes to the development of the sternocleidomastoid and trapezius muscles
Identifier: MP:0010644
Synonyms: absent sixth branchial arch
Parent terms: is a absent pharyngeal arches; is a abnormal sixth pharyngeal arch morphology

Genes whose perturbation gives this phenotype (1):
- Rdh10 (retinol dehydrogenase 10 (all-trans)): Rdh10<trex>/Rdh10<trex> PMID:22319578
